Organism: Homo sapiens
Source: Harmonizome dataset Reactome Pathways 2024
Set type: pathway
Association: protein-pathway associations from curated pathways
Measurement: association by literature curation

Genes (24):
CYP1A1, CYP2A6, CYP3A7, CYP2D6, CYP2C8, CYP1A2, CYP2A13, AHR, CYP2C19, CYP3A4, CYP2J2, CYP2E1, ARNT, CYP3A5, CYP2W1, CYP2S1, CYP3A43, CYP2C18, CYP2B6, CYP2C9, CYP2A7, AHRR, CYP2F1, ARNT2

Gene set: Xenobiotics
Link: https://reactome.org/PathwayBrowser/#/R-HSA-211981
